Eclampsia
Homo sapiens, Harmonizome dataset DISEASES Text-mining Gene-Disease Association Evidence Scores 2025

A pre-eclampsia characterized by the presence of seizures. (Human Disease Ontology, DOID_13593)

Set type: disease
Association: gene-disease associations from automated text-mining of biomedical literature
Measurement: association by text-mining

Genes (251):
PGF, OXT, FLT1, ENG, PAPPA, LGALS13, REN, ALB, F2, GPT, F3, AGT, STOX1, EDN1, INS, ACE, IL6, APOH, CRP, SERPINC1, TNF, MTHFR, ADAMTS13, NOS3, HLA-G,
CSH1, CSH2, AGTR1, ARRB1, PRL, VWF, PAPPA2, SERPINE1, IL1B, IL10, GPT2, LEP, THBD, PLG, EPHA1, UNK, HP, TGFB1, EDNRB, PLAT, ACE2, HLA-C, CXCL8, CD4, IFNG,
CSF1R, NPPB, ADAM12, APOL1, VCAM1, PTH, POMC, PSG9, FGR, C3, FN1, SELP, SERPINB2, CORIN, GCM1, EPO, KDR, TFPI2, CST3, AMBP, F5, CD46, IL17A, ADIPOQ, AVP,
NPPA, KNG1, TRPM6, CFH, HIF1A, SELE, PSG11, IL4, CRH, TAC3, IL1A, IL2, ICAM1, IGF1, MMP9, GPX3, APELA, CCL2, TLR4, GPX6, GPX8, GPX5, GPX7, ATP12A, PROK1,
ATP4A, HTRA4, S100B, SLC41A1, SSB, GPX2, AMH, ARRB2, SIGLEC6, TRIM21, ALPP, UTS2, SLC41A3, AKT1, FGD4, ACVR2A, SERPINA7, CALML4, TIE1, F7, HSD11B2, CALM3, TFPI, CALML6, APOB,
CALML3, ACTB, TMEM37, ERAP2, CALML5, EDNRA, PXDNL, CKMT2, CKMT1B, XDH, GAPDH, PXDN, CD8A, CKB, GNRH1, CKM, IL18, HMOX1, COMT, CD59, PZP, TRPM7, PPARG, CD55, SLC41A2,
HPX, AFP, ANXA2, FSTL3, ESR1, NEFL, HADHA, TTN, HLA-E, LCN2, IGFBP1, IGF2, PSG2, TGFB3, CXCL10, GC, ANXA5, NR3C2, PPP6R3, IFNA1, CCDC60, MMP2, STOX2, SPTB, LRP8,
ESM1, VEGFB, ERVW-1, C1S, MTOR, EPAS1, CSF3, PSG3, NFKB1, IFNA16, IFNA10, IFNA21, PSG7, IFNA14, FGD3, IFNA8, IFNA7, IFNA6, IFNA5, IFNA13, MBL2, IFNA4, NPY, CCL5, C4A,
RGL3, SERPINF2, IFNA17, LRTOMT, NPHS1, C5, HSD17B1, IFNA2, MYH14, MPO, TIMP1, PSG4, TADA1, GH2, LILRB1, SHBG, LTF, JUN, CLDN16, ITGA2B, APLN, BDNF, CCL4, PRTN3, APOA1,
CTH, PODXL, ADM, NCAM1, SERPING1, PLEKHG1, PIK3CG, MAOA, STAT3, CFI, FGD1, PLAC1, SELENOP, TAC1, KIR2DL4, PROCR, TPO, PIK3CB, CTSD, TIMP2, PTX3, G6PD, MMP1, EGF, VEGFD,
APOE
